cellular response to cholesterol
Homo sapiens, Gene Ontology annotations

Any process that results in a change in state or activity of a cell (in terms of movement, secretion, enzyme production, gene expression, etc.) as a result of a cholesterol stimulus.

Identifier: GO:0071397
Parent terms: is a cellular response to sterol; is a response to cholesterol; is a cellular response to alcohol
Aspect: biological process
Evidence codes: IDA direct assay; IEA electronic annotation; IGI genetic interaction; IMP mutant phenotype; ISS sequence or structural similarity

Genes annotated directly (13):
- CES1 (carboxylesterase 1): involved in, IMP (occurs in macrophage) PMID:18762277
- CYP7A1 (cytochrome P450 family 7 subfamily A member 1): involved in, ISS; IEA
- GPLD1 (glycosylphosphatidylinositol specific phospholipase D1): involved in, IMP PMID:17761367
- GPR155 (G protein-coupled receptor 155): involved in, IDA PMID:36007018
- LRP6 (LDL receptor related protein 6): involved in, IMP PMID:16890161
- MIR182 (microRNA 182): involved in, IDA PMID:23823476
- MIR185 (microRNA 185): involved in, IGI with RNAcentral:URS00004176D4_9606 (occurs in hepatocyte) PMID:24296663; IGI with RNAcentral:URS00002367FA_9606 (occurs in hepatocyte) PMID:24296663
- MIR96 (microRNA 96): involved in, IDA PMID:23823476
- MLC1 (modulator of VRAC current 1): involved in, ISS; IEA
- NFE2L1 (NFE2 like bZIP transcription factor 1): involved in, ISS PMID:29149604
- OSBPL7 (oxysterol binding protein like 7): involved in, IMP (has input 25-hydroxycholesterol) PMID:21669198
- PTCH1 (patched 1): involved in, IMP PMID:11278759; ISS; IEA
- SMO (smoothened, frizzled class receptor): involved in, ISS; IEA

Genes annotated directly: involved in, IEA (5):
LRP8, INHBB, ABCA1, INHBA, DAG1
